nuclear receptor-mediated signaling pathway
Homo sapiens, Harmonizome dataset GO Biological Process Annotations 2025

Link: http://amigo.geneontology.org/amigo/term/GO:0141193
Set type: biological process
Association: gene-biological process associations from curated gene annotations
Measurement: association by literature curation

Genes (33):
- NCOA3 (nuclear receptor coactivator 3)
- PGR (progesterone receptor)
- RXRG (retinoid X receptor gamma)
- RXRA (retinoid X receptor alpha)
- PLPP1 (phospholipid phosphatase 1)
- PPARA (peroxisome proliferator activated receptor alpha)
- TBX1 (T-box transcription factor 1)
- NCOA2 (nuclear receptor coactivator 2)
- ALOXE3 (arachidonate epidermal lipoxygenase 3)
- NCOA1 (nuclear receptor coactivator 1)
- RARG (retinoic acid receptor gamma)
- NR3C2 (nuclear receptor subfamily 3 group C member 2)
- PPARG (peroxisome proliferator activated receptor gamma)
- SP100 (SP100 nuclear body protein)
- FAM120B (family with sequence similarity 120 member B)
- RARA (retinoic acid receptor alpha)
- RXRB (retinoid X receptor beta)
- SNW1 (SNW domain containing 1)
- NR3C1 (nuclear receptor subfamily 3 group C member 1)
- PDK3 (pyruvate dehydrogenase kinase 3)
- LONP1 (lon peptidase 1, mitochondrial)
- THRB (thyroid hormone receptor beta)
- ACTN4 (actinin alpha 4)
- RARB (retinoic acid receptor beta)
- THRA (thyroid hormone receptor alpha)
- AREG (amphiregulin)
- VDR (vitamin D receptor)
- CYP24A1 (cytochrome P450 family 24 subfamily A member 1)
- GPER1 (G protein-coupled estrogen receptor 1)
- MBD4 (methyl-CpG binding domain 4, DNA glycosylase)
- NR1H4 (nuclear receptor subfamily 1 group H member 4)
- ESR1 (estrogen receptor 1)
- CALCOCO1 (calcium binding and coiled-coil domain 1)
